Gene set: Bartter Syndrome
Species: Homo sapiens
Database: Harmonizome dataset DisGeNET Gene-Disease Associations
Description: Bartter syndrome is a group of rare renal tubular disease characterized by impaired salt reabsorption in the thick ascending limb of Henle's loop and clinically by the association of hypokalemic alkalosis, hypercalciuria/nephrocalcinosis, increased levels of plasma renin and aldosterone, low blood pressure and vascular resistance to angiotensin II. (Orphanet Rare Disease Ontology, Orphanet_112)
Link: https://www.disgenet.org/browser/0/1/0/C1846343
Set type: disease
Association: gene-disease associations curated from genetic association studies
Measurement: genetic association by data aggregation from genome-wide association and other genetic association studies

Genes (11):
AP3B1 BSND CLCNKA CLCNKB FGL1 HPS1 KCNJ1 MAGED2 SLC12A1 SLC12A2 SLC12A3
